# arterial tortuosity syndrome

Organism: Homo sapiens
Source: Alliance of Genome Resources disease annotations
Evidence codes: IAGP association of genotype and phenotype; IEA electronic annotation

A connective tissue disease that is characterized by elongation and generalized tortuosity of the major arteries including the aorta.

Associated genes (3):
- EFEMP2 (EGF-like fibulin extracellular matrix protein 2): implicated, IAGP PMID:22943132
- MUS81 (MUS81 structure-specific endonuclease subunit): implicated via orthology, IEA based on Mus81 (Mmu)
- SLC2A10 (solute carrier family 2 member 10): implicated via orthology, IEA based on Slc2a10 (Mmu) | implicated, IAGP

Identifier: DOID:0050645
Synonyms: arterial tortuosity; ATS; SLC2A10-RELATED CONDITION
Parent terms: is a syndrome; is a connective tissue disease; is a Vascular Malformations; is a Joint Instability; is a Genetic Skin Diseases
